Disease: Difficulty walking up stairs
Species: Homo sapiens
Database: DisGeNET, all sources
UMLS: C0239067
Class: Finding

Score 0.1 to 0.3 (51):
ACTA1, BIN1, SLC25A4, CAPN3, COL6A1, DAG1, DMD, DPAGT1, FLNC, GFPT1, HADHA, HADHB, LAMA2, MT-TE, PLEC, POLG, RYR1, SGCA, SGCG, SPAST, TPM2, TPM3, TTN, VCP, DYSF,
TCAP, MYOT, MFN2, DNAJB6, SPEG, TFG, POMT1, POLG2, HSPB8, GMPPB, POMT2, RRM2B, POMGNT1, TWNK, PLEKHG5, FKRP, PYROXD1, POMK, MYPN, ALG2, ADSS1, ALG14, VMA21, ANO5, RNASEH1,
KBTBD13
